GO term: hexosyltransferase activity
Species: Xenopus tropicalis
Database: Gene Ontology annotations
Description: Catalysis of the transfer of a hexosyl group from one compound (donor) to another (acceptor).
Identifier: GO:0016758
Synonyms: transferase activity, transferring hexosyl groups
Parent terms: is a glycosyltransferase activity
Child terms with annotated genes: mannosyltransferase activity (21); 1,4-alpha-glucan branching enzyme activity (1); 4-alpha-glucanotransferase activity (1); oligosaccharyl transferase activity (2); 1,4-alpha-oligoglucan phosphorylase activity (4); acetylglucosaminyltransferase activity (60); acetylgalactosaminyltransferase activity (45); galactosyltransferase activity (41); fucosyltransferase activity (19); glucuronosyltransferase activity (20); glucosyltransferase activity (16); hyaluronan synthase activity (4)
Aspect: molecular function
Evidence codes: IBA biological aspect of ancestor; IEA electronic annotation

Genes annotated directly (1):
- a4galt (alpha 1,4-galactosyltransferase (P blood group)): enables, IEA; IBA

Genes annotated directly: enables, IEA (76):
LOC448276, LOC116410858, LOC116410429, LOC100492907, b3galt6, b3gnt3.2, alg8, LOC100490508, b3galt5.3, LOC101734865, LOC100492379, LOC100488200, dmac2, LOC100494334, b3galt2l, abo, b3galt2, LOC100494225, LOC100493232, LOC100494545, ugt8, LOC116409851, LOC100491908, fut8, b3gnt7,
b4galnt1, b4galnt2, LOC100497665, LOC100493555, LOC105947355, LOC116406760, LOC100491742, LOC100491571, b3galt4, b3galt2l.10, b3galt5.6, abo.2, alg13l, b3galt2l.13, b3galt2l.11, LOC100497034, LOC100495967, b3galt5l, LOC100490678, LOC101733902, b3galt5.5, b3gnt5, XB5969542, b3galt5.2, LOC101733668,
b3galnt2, b3galt9, b3galt2l.9, LOC101734599, alg6, a4gnt, LOC100497191, LOC101733889, b3gnt9, LOC100492744, b3galt1l, b3galt5, LOC116409854, b3gnt2, b3galt1, LOC100493218, abo.3, b3gnt3, b3gnt4, LOC100493872, LOC101733382, b3galt2l.8, abo.4, a4galtl, LOC116410910,
b3galt5.4

Further genes annotated to more specific terms (172):
extl2, pofut1, b4galt1.2, LOC116406461, mgat1, qtman, galnt5, ugt1a1, mgat2l, fut4, mgat5b, pigm, b3gat2, pigp, galnt13, galntl6, gyg2, LOC100488176, galnt2, b3gat1, pofut3, LOC100486030, fut7, agl, alg9,
LOC100485879, c1galt1, LOC100486078, gbe1, pigb, mgat4d, pigz, galnt14, stt3a, LOC116408582, gcnt1, LOC100497569, has1, fut9, gcnt7, ugcg, alg1, dpy19l4, lfng, colgalt1, pigq, dpy19l1, pofut4, poglut2, b4galt3,
b4galt4, mgat5, galnt11, alg2, galnt6.2, LOC100485897, ugt3a2, tymp, gcnt2.2, stt3b, gyg1, tmtc2, fut2, b4galt1l, b4galnt3, fut3, LOC100487812, b4galt2, LOC100497193, tmtc1, mgat2, large1, plod3, b4galt7, has2,
fut5, galnt16, LOC100493399, LOC101731695, gys2, eogt, LOC100486174, LOC100497863, pomgnt1, uggt2, alg11, pomt2, dpm1, galnt6, has-rs, LOC100489278, galnt17, chsy3, galnt3, galnt10, b4galt5, pygm, znf414, csgalnact2, LOC116406683,
b4galt3l1, b4galt1, LOC100497037, pofut2, LOC100498016, LOC101732799, mgat4b, b3glct, poglut3, ext2, ugt3a1, tmtc3, uggt1, b4galnt4, pygl, rfng, pigc, chpf, ext1, alg12, galnt4, pomt1, large2, mgat4g, alg10,
fut1, vax2, b3gat3, chpf2, pomgnt2, galnt9, galnt15, dpy19l3, mgat3, pigv, XB5871033, gys1, b3gat1l, ugt2a1, colgalt2, galnt7, chsy1, alg13, fut6.2, csgalnact1, XB990816, LOC100486323, ugt1a6, fut6, galnt12,
zbtb40, b4galt6, ogt, LOC101733959, LOC116409818, b4gat1, b4galt3l2, poglut1, galnt6.3, alg5, extl3, LOC100488328, galnt1, pygb, alg3, mgat4a, gcnt3, LOC100491539, mgat4c, tmtc4, piga, galnt18
